# gzmk

Organism: Homo sapiens
Source: Harmonizome dataset GeneRIF Biological Term Annotations
Set type: biological term
Association: gene-biological term associations from literature-supported statements describing functions of genes
Measurement: association by literature curation

granzyme K (granzyme 3; tryptase II). This gene product is a member of a group of related serine proteases from the cytoplasmic granules of cytotoxic lymphocytes. Cytolytic T lymphocytes (CTL) and natural killer (NK) cells share the remarkable ability to recognize, bind, and lyse specific target cells. They are thought to protect their host by lysing cells bearing on their surface 'nonself' antigens, usually peptides or proteins resulting from infection by intracellular pathogens. The protein described here lacks consensus sequences for N-glycosylation present in other granzymes. [provided by RefSeq, Jul 2008] (NCBI Entrez Gene Database, 3003)

Genes (4):
GZMK, NME1, SET, VCP
